Organism: Canis lupus familiaris
Source: Gene Ontology annotations
Aspect: biological process
Evidence codes: IBA biological aspect of ancestor; IEA electronic annotation

Genes annotated directly (1):
- CLRN1 (clarin 1): involved in, IBA; IEA

Genes annotated directly: involved in, IEA (4):
- USH1G (USH1 protein network component sans)
- PCDH15 (protocadherin related 15)
- MYO7A (myosin VIIA)
- CDH23 (cadherin related 23)

GO term: equilibrioception
The series of events required for an organism to receive an orientational stimulus, convert it to a molecular signal, and recognize and characterize the signal. Equilibrioception refers to a combination of processes by which an organism can perceive its orientation with respect to gravity. In animals, stimuli come from labyrinth system of the inner ears, monitoring the direction of motion; visual stimuli, with information on orientation and motion; pressure receptors, which tell the organism which body surfaces are in contact with the ground; and proprioceptive cues, which report which parts of the body are in motion.
Identifier: GO:0050957
Synonyms: sensory perception of orientation with respect to gravity
Parent terms: is a sensory perception; part of neuromuscular process controlling balance
